# hereditary spastic paraplegia 75

Organism: Rattus norvegicus
Source: Rat Genome Database disease ontology annotations
Evidence codes: ISO sequence orthology

A hereditary spastic paraplegia that has material basis in mutation in the MAG gene on chromosome 19q13.

Genes annotated directly (1):
- Mag (myelin-associated glycoprotein): ISO from OMIM; ISO from ClinVar PMID:16199547

Identifier: DOID:0110820
Synonyms: autosomal recessive spastic paraplegia 75; autosomal recessive spastic paraplegia type 75; SPG75
Parent terms: is a autosomal recessive disease; is a cognitive disorder; is a hereditary spastic paraplegia
